microRNA set: inorganic cation transmembrane transport (GO:0098662)
Species: Mus musculus
Database: miEAA, GO Annotations indirect mature

microRNAs (60):
- mmu-miR-1187
- mmu-miR-1198-5p
- mmu-miR-129-1-3p
- mmu-miR-129-2-3p
- mmu-miR-136-5p
- mmu-miR-145a-5p
- mmu-miR-150-5p
- mmu-miR-181a-5p
- mmu-miR-188-5p
- mmu-miR-1896
- mmu-miR-1903
- mmu-miR-190a-5p
- mmu-miR-194-5p
- mmu-miR-1954
- mmu-miR-1971
- mmu-miR-1981-5p
- mmu-miR-290a-5p
- mmu-miR-292a-5p
- mmu-miR-297a-5p
- mmu-miR-297b-5p
- mmu-miR-297c-5p
- mmu-miR-298-5p
- mmu-miR-3064-5p
- mmu-miR-3083-5p
- mmu-miR-3085-3p
- mmu-miR-3087-3p
- mmu-miR-3094-5p
- mmu-miR-3110-5p
- mmu-miR-335-5p
- mmu-miR-339-5p
- mmu-miR-340-5p
- mmu-miR-3470a
- mmu-miR-3473b
- mmu-miR-362-5p
- mmu-miR-363-5p
- mmu-miR-425-5p
- mmu-miR-466a-5p
- mmu-miR-466d-5p
- mmu-miR-466e-5p
- mmu-miR-466i-5p
- mmu-miR-466k
- mmu-miR-466l-5p
- mmu-miR-466m-3p
- mmu-miR-466n-3p
- mmu-miR-466o-3p
- mmu-miR-466p-5p
- mmu-miR-466q
- mmu-miR-500-3p
- mmu-miR-501-3p
- mmu-miR-511-3p
- mmu-miR-5125
- mmu-miR-5127
- mmu-miR-692
- mmu-miR-706
- mmu-miR-709
- mmu-miR-741-3p
- mmu-miR-873a-5p
- mmu-miR-876-5p
- mmu-miR-883a-3p
- mmu-miR-883b-3p
